PMC8099911-41467 2021 22828 MOESM5 ESM.xlsx-Plasmid source-ARID3A ARID3A
Homo sapiens, Enrichr library Rummagene transcription factors

Study: PMC8099911
Set type: gene sets mined from supplementary tables of open-access papers
Resource: https://rummagene.com/

Genes (49):
- ARID5A (AT-rich interaction domain 5A)
- ARNT (aryl hydrocarbon receptor nuclear translocator)
- BCL6 (BCL6 transcription repressor)
- BHLHE40 (basic helix-loop-helix family member e40)
- CEBPA (CCAAT enhancer binding protein alpha)
- CEBPD (CCAAT enhancer binding protein delta)
- CTCF (CCCTC-binding factor)
- E2F1 (E2F transcription factor 1)
- EOMES (eomesodermin)
- FLI1 (Fli-1 proto-oncogene, ETS transcription factor)
- FOXA3 (forkhead box A3)
- FOXD3 (forkhead box D3)
- FOXG1 (forkhead box G1)
- FOXJ1 (forkhead box J1)
- GCM1 (GCM transcription factor 1)
- HIC1 (HIC ZBTB transcriptional repressor 1)
- HLF (HLF transcription factor, PAR bZIP family member)
- HNF4A (hepatocyte nuclear factor 4 alpha)
- INSM1 (INSM transcriptional repressor 1)
- IRF1 (interferon regulatory factor 1)
- MAFB (MAF bZIP transcription factor B)
- MAFK (MAF bZIP transcription factor K)
- MITF (melanocyte inducing transcription factor)
- MYB (MYB proto-oncogene, transcription factor)
- NFATC1 (nuclear factor of activated T cells 1)
- NFIL3 (nuclear factor, interleukin 3 regulated)
- NFYA (nuclear transcription factor Y subunit alpha)
- NKX3-1 (NK3 homeobox 1)
- NR2F1 (nuclear receptor subfamily 2 group F member 1)
- NR5A2 (nuclear receptor subfamily 5 group A member 2)
- PBX1 (PBX homeobox 1)
- RARB (retinoic acid receptor beta)
- RELB (RELB proto-oncogene, NF-kB subunit)
- REM2 (RRAD and GEM like GTPase 2)
- REST (RE1 silencing transcription factor)
- RORA (RAR related orphan receptor A)
- RREB1 (ras responsive element binding protein 1)
- RUNX2 (RUNX family transcription factor 2)
- SALL4 (spalt like transcription factor 4)
- SMAD3 (SMAD family member 3)
- SP1 (Sp1 transcription factor)
- SPI1 (Spi-1 proto-oncogene)
- SPTBN1 (spectrin beta, non-erythrocytic 1)
- TBP (TATA-box binding protein)
- TCL1A (TCL1 family AKT coactivator A)
- TFAP2C (transcription factor AP-2 gamma)
- USF1 (upstream transcription factor 1)
- ZBTB14 (zinc finger and BTB domain containing 14)
- ZBTB33 (zinc finger and BTB domain containing 33)
